microRNA set: AUGGCUU
Species: Rattus norvegicus
Database: miEAA, miRBase Seed family mature

microRNAs (2):
- rno-miR-135a-5p
- rno-miR-135b-5p
